# Precatalytic Spliceosome (GO:0071011)

Organism: Homo sapiens
Source: Enrichr library GO Cellular Component 2026
Set type: genes annotated to a Gene Ontology cellular component
Resource: http://www.geneontology.org/

Genes (56):
- BUD13 (BUD13 spliceosome associated protein)
- CWC22 (CWC22 spliceosome associated protein)
- CWC27 (CWC27 spliceosome associated cyclophilin)
- DHX16 (DEAH-box helicase 16)
- EFTUD2 (elongation factor Tu GTP binding domain containing 2)
- IK (IK cytokine)
- LSM2 (LSM2 homolog, U6 small nuclear RNA and mRNA degradation associated)
- LSM3 (LSM3 homolog, U6 small nuclear RNA and mRNA degradation associated)
- LSM4 (LSM4 homolog, U6 small nuclear RNA and mRNA degradation associated)
- LSM5 (LSM5 homolog, U6 small nuclear RNA and mRNA degradation associated)
- LSM6 (LSM6 homolog, U6 small nuclear RNA and mRNA degradation associated)
- LSM7 (LSM7 homolog, U6 small nuclear RNA and mRNA degradation associated)
- LSM8 (LSM8 homolog, U6 small nuclear RNA associated)
- MAGOHB (mago homolog B, exon junction complex subunit)
- MFAP1 (microfibril associated protein 1)
- PHF5A (PHD finger protein 5A)
- PRPF3 (pre-mRNA processing factor 3)
- PRPF31 (pre-mRNA processing factor 31)
- PRPF38A (pre-mRNA processing factor 38A)
- PRPF38B (pre-mRNA processing factor 38B)
- PRPF4 (pre-mRNA splicing tri-snRNP complex factor PRPF4)
- PRPF6 (pre-mRNA processing factor 6)
- PRPF8 (pre-mRNA processing factor 8)
- RBMX2 (RNA binding motif protein X-linked 2)
- RBMXL2 (RBMX like 2)
- RBMXL3 (RBMX like 3)
- RNF113A (ring finger protein 113A)
- SART1 (spliceosome associated factor 1, recruiter of U4/U6.U5 tri-snRNP)
- SF3A1 (splicing factor 3a subunit 1)
- SF3A2 (splicing factor 3a subunit 2)
- SF3A3 (splicing factor 3a subunit 3)
- SF3B1 (splicing factor 3b subunit 1)
- SF3B2 (splicing factor 3b subunit 2)
- SF3B3 (splicing factor 3b subunit 3)
- SF3B4 (splicing factor 3b subunit 4)
- SF3B5 (splicing factor 3b subunit 5)
- SMU1 (SMU1 DNA replication regulator and spliceosomal factor)
- SNIP1 (Smad nuclear interacting protein 1)
- SNRNP200 (small nuclear ribonucleoprotein U5 subunit 200)
- SNRNP27 (small nuclear ribonucleoprotein U4/U6.U5 subunit 27)
- SNRNP35 (small nuclear ribonucleoprotein U11/U12 subunit 35)
- SNRNP70 (small nuclear ribonucleoprotein U1 subunit 70)
- SNRPA1 (small nuclear ribonucleoprotein polypeptide A')
- SNRPB (small nuclear ribonucleoprotein polypeptides B and B1)
- SNRPB2 (small nuclear ribonucleoprotein polypeptide B2)
- SNRPD1 (small nuclear ribonucleoprotein D1 polypeptide)
- SNRPD2 (small nuclear ribonucleoprotein D2 polypeptide)
- SNRPD3 (small nuclear ribonucleoprotein D3 polypeptide)
- SNRPE (small nuclear ribonucleoprotein polypeptide E)
- SNRPF (small nuclear ribonucleoprotein polypeptide F)
- SNRPG (small nuclear ribonucleoprotein polypeptide G)
- SNU13 (small nuclear ribonucleoprotein 13)
- SRRM2 (serine/arginine repetitive matrix 2)
- TXNL4A (thioredoxin like 4A)
- WBP4 (WW domain binding protein 4)
- ZMAT2 (zinc finger matrin-type 2)
